Sick Sinus Syndrome
Homo sapiens, Harmonizome dataset DisGeNET Gene-Disease Associations

Xref MGI. (Human Disease Ontology, DOID_13884)

Link: https://www.disgenet.org/browser/0/1/0/C0037052
Set type: disease
Association: gene-disease associations curated from genetic association studies
Measurement: genetic association by data aggregation from genome-wide association and other genetic association studies

Genes (51):
- ABCC9 (ATP binding cassette subfamily C member 9)
- AGT (angiotensinogen)
- AKAP9 (A-kinase anchoring protein 9)
- CACNA1C (calcium voltage-gated channel subunit alpha1 C)
- CACNA1D (calcium voltage-gated channel subunit alpha1 D)
- CACNA2D1 (calcium voltage-gated channel auxiliary subunit alpha2delta 1)
- CACNB2 (calcium voltage-gated channel auxiliary subunit beta 2)
- CALM2 (calmodulin 2)
- CCL2 (C-C motif chemokine ligand 2)
- CCN2 (cellular communication network factor 2)
- COL1A2 (collagen type I alpha 2 chain)
- FBN1 (fibrillin 1)
- FGFR3 (fibroblast growth factor receptor 3)
- FN1 (fibronectin 1)
- GNB5 (G protein subunit beta 5)
- GPD1L (glycerol-3-phosphate dehydrogenase 1 like)
- HCN1 (hyperpolarization activated cyclic nucleotide gated potassium channel 1)
- HCN4 (hyperpolarization activated cyclic nucleotide gated potassium channel 4)
- HDAC4 (histone deacetylase 4)
- ICAM1 (intercellular adhesion molecule 1)
- IGF1 (insulin like growth factor 1)
- IL6 (interleukin 6)
- KCND3 (potassium voltage-gated channel subfamily D member 3)
- KCNE3 (potassium voltage-gated channel subfamily E regulatory subunit 3)
- KCNE5 (potassium voltage-gated channel subfamily E regulatory subunit 5)
- KCNJ5 (potassium inwardly rectifying channel subfamily J member 5)
- KCNJ8 (potassium inwardly rectifying channel subfamily J member 8)
- LMNA (lamin A/C)
- MECP2 (methyl-CpG binding protein 2)
- MEF2C (myocyte enhancer factor 2C)
- MYH6 (myosin heavy chain 6)
- PDCD1 (programmed cell death 1)
- PKP2 (plakophilin 2)
- POMC (proopiomelanocortin)
- RANGRF (RAN guanine nucleotide release factor)
- SCN10A (sodium voltage-gated channel alpha subunit 10)
- SCN1B (sodium voltage-gated channel beta subunit 1)
- SCN2B (sodium voltage-gated channel beta subunit 2)
- SCN3B (sodium voltage-gated channel beta subunit 3)
- SCN5A (sodium voltage-gated channel alpha subunit 5)
- SGO1 (shugoshin 1)
- SLMAP (sarcolemma associated protein)
- TBX18 (T-box transcription factor 18)
- TGFB1 (transforming growth factor beta 1)
- THBS1 (thrombospondin 1)
- TRPM4 (transient receptor potential cation channel subfamily M member 4)
- TRPM7 (transient receptor potential cation channel subfamily M member 7)
- TTN (titin)
- TXN2 (thioredoxin 2)
- VCAM1 (vascular cell adhesion molecule 1)
- VEGFA (vascular endothelial growth factor A)
